Organism: Rattus norvegicus
Source: Gene Ontology annotations
Aspect: biological process
Evidence codes: IMP mutant phenotype; ISO sequence orthology

Genes annotated directly (2):
- Slc5a2 (solute carrier family 5 member 2): involved in, IMP PMID:29790389
- Cln3 (CLN3 lysosomal/endosomal transmembrane protein, battenin): involved in, ISO

GO term: renal potassium excretion
The elimination of potassium ions from peritubular capillaries (or surrounding hemolymph in invertebrates) into the renal tubules to be incorporated subsequently into the urine.
Identifier: GO:0036359
Synonyms: renal K(+) excretion; renal K+ elimination; renal potassium ion excretion
Parent terms: is a renal tubular secretion
